# PMC2263127-pone.0001816.s001.xls-ERBB2 Down Creighton-Symbol ERBB2

Organism: Homo sapiens
Source: Enrichr library Rummagene kinases
Set type: gene sets mined from supplementary tables of open-access papers
Resource: https://rummagene.com/

Genes (1275):
AASDHPPT, ABCB7, ABCD3, ABCE1, ABHD10, ABHD5, ABLIM1, ACADM, ACAT1, ACKR3, ACP1, ACTR5, ACTR6, ACTR8, ADAM22, ADAM9, ADAT1, ADCY3, ADCY9, ADGRG1, ADH5, ADIPOR2, ADNP, ADORA1, ADSL,
AGFG1, AGL, AGO1, AHCTF1, AHCY, AIMP1, AK2, AKAP12, AKTIP, ALDH3A2, ALG6, AMD1, ANAPC1, ANAPC5, ANGEL1, ANKRD28, ANP32E, ANTXR1, ANXA3, AOX1, AP2B1, AP4E1, AP4S1, APAF1, APC,
API5, APIP, APOOL, APPL1, APPL2, AQR, AREG, ARFGEF1, ARHGAP11A, ARHGAP29, ARHGAP5, ARHGAP8, ARHGEF12, ARHGEF7, ARHGEF9, ARL1, ARL5A, ARL6IP1, ARMCX1, ARMCX3, ARMCX6, ARPC5L, ASAP2, ASNSD1, ASPM,
ASS1, ATAD2, ATF1, ATG3, ATG5, ATP11A, ATP2B1, ATP5F1A, ATP5F1C, ATP5ME, ATP5MJ, ATP5MK, ATP5PB, ATP5PO, ATP6V1C1, ATP6V1C2, ATP8B1, AUNIP, AURKA, AVL9, AZI2, AZIN1, B4GALT5, BACH1, BAG2,
BAG3, BARD1, BAZ1A, BBS7, BCL11B, BCL2, BCL2L13, BCOR, BIRC5, BLNK, BLVRA, BMERB1, BMP6, BMP7, BMPR1A, BRCA1, BRCA2, BRCC3, BRIX1, BTF3, BUB1, BUB1B, C1QBP, C2CD5, C8orf44-SGK3,
CACNA1D, CAMTA1, CAND1, CAPN7, CASP3, CASP6, CAT, CBFB, CBR1, CBX3, CCDC170, CCDC25, CCDC28A, CCDC59, CCNB1, CCNB2, CCNC, CCNE2, CCNL1, CCT2, CCT3, CCT5, CCT6A, CCT8, CD24,
CD302, CDC123, CDC16, CDC27, CDC40, CDC6, CDC7, CDC73, CDK13, CDV3, CDYL, CEBPZ, CELSR2, CELSR3, CENPA, CENPE, CENPF, CENPI, CEP43, CEP68, CHD1, CHD9, CHEK1, CHERP, CHMP2B,
CHMP5, CHORDC1, CHST5, CHST6, CHTOP, CIAO2B, CIAPIN1, CISH, CKS1B, CKS2, CLASP1, CLDN1, CLDND1, CLIC3, CLIP1, CLN8, CMAS, CMPK1, CNBP, CNDP2, CNOT7, COA4, COASY, COL5A1, COMMD8,
COPS4, COPS5, COX11, CPNE1, CPOX, CPS1, CPT2, CRBN, CREB1, CRYZ, CSE1L, CSNK1G2, CSNK2A1, CSNK2A3, CSRP3, CSTF3, CTBP1, CTBS, CTNNAL1, CTPS1, CTPS2, CTR9, CTSD, CUL1, CUL5,
CXCL12, CYB5A, CYCS, CYFIP1, CYP26B1, DARS1, DARS2, DBF4, DBN1, DCAF10, DCAF6, DCK, DCPH1, DDX23, DDX27, DENND4C, DENR, DEPTOR, DHX15, DIAPH2, DICER1, DIMT1, DKC1, DLAT, DLC1,
DLGAP5, DMC1, DMXL2, DNAAF1, DNAJA1, DNAJA3, DNAJC10, DNAJC13, DNAJC9, DNM1L, DNMT3B, DNPEP, DONSON, DPH5, DR1, DSCC1, DSE, DSG2, DSN1, DTL, DTNA, DTX4, DUS2, DUS4L, DUSP11,
DYNLT3, DYRK2, E2F5, E2F6, E2F8, EBAG9, EBNA1BP2, ECHDC1, ECI2, ECPAS, ECT2, EDEM1, EEA1, EEF1B2, EFHD1, EGR3, EHBP1, EIF1, EIF1AX, EIF1AY, EIF2B1, EIF2B4, EIF2S1, EIF2S2, EIF3C,
EIF3CL, EIF3E, EIF3H, EIF3M, EIF4E, EIF4ENIF1, EIF4G2, EIF5, ELOC, ELOVL5, ELOVL6, ELP4, EMC2, EMG1, ENTPD1, ENY2, EP400, EPCAM, EPS15, EPS8, ESD, ESR1, ETAA1, ETNK1, EXOG,
EXOSC10, EXOSC2, EXOSC8, EXOSC9, EXTL2, FABP5, FABP5P3, FAIM, FAM216A, FASTK, FASTKD2, FASTKD4, FBXL5, FBXO11, FBXO28, FBXO41, FBXO5, FECH, FERMT1, FERMT2, FGFR4, FJX1, FLNB, FN3KRP, FOCAD,
FPGT, FUT8, FXN, G3BP2, GAK, GALC, GALNT12, GAPVD1, GAR1, GART, GAS2L1, GCFC2, GCN1, GDI2, GEMIN4, GEMIN6, GET1, GGH, GINS4, GLA, GLMN, GLO1, GLS, GLUL, GMFB,
GMNN, GNG5, GNG5B, GNL2, GNL3L, GNPTAB, GOLGA4, GOSR1, GOT2, GPC5, GPD1L, GPN3, GPSM2, GRHPR, GRM8, GRPEL1, GRSF1, GSTM3, GTF2E1, GTF2F2, GTF2H1, GTF2H2, GTF2H2C, GTF2H2C_2, GTF2H3,
GTF3C1, GTF3C2, GTPBP4, GULP1, H2AZ2, H3-3A, H3-5, HAUS3, HAUS6, HBA1, HBA2, HDAC2, HDDC2, HEATR1, HECA, HELZ, HEMK1, HEMK2, HIC2, HIF1A, HIPK1, HLTF, HMGB2, HMGCR, HMGN1,
HMGXB4, HNRNPA0, HNRNPA3, HNRNPD, HNRNPDL, HNRNPH1, HNRNPK, HPGD, HS2ST1, HSP90AA1, HSP90AA4P, HSPA13, HSPA14, HSPA4L, HSPB8, HSPE1, HTATIP2, HUS1, IARS1, ICE1, ID2, IER3IP1, IFT52, IFT57, IFT74,
IGF1R, IGSF3, ILF3, IMMT, IMPDH2, INPP5F, INSIG2, INSM1, INSR, INTS8, IPO5, IPO9, IQCB1, IQSEC1, IRS1, IRS2, ISCA1, ISCU, ISG20L2, ITFG1, ITGA2, ITGAE, ITGB3, ITGB3BP, ITM2A,
ITPK1, ITPRID2, ITSN1, ITSN2, IVD, JAK2, JMJD6, KANK1, KARS1, KAT8, KATNA1, KATNBL1, KCMF1, KCNK15, KCNK5, KCTD3, KHDRBS1, KIF15, KIF1B, KIF2A, KIF2C, KIF3C, KIF5C, KIFBP, KIN,
KLF10, KLF11, KLF6, KLHL23, KLHL5, KPNA1, KPNA2, KRR1, KRT13, KTN1, LAMTOR2, LAMTOR3, LAMTOR5, LAP3, LAPTM4A, LAPTM4B, LARP4, LARS2, LAT2, LDLRAD4, LIMK2, LIMS1, LIN7C, LIPT1, LONP1,
LRFN4, LRIG1, LRRC1, LRRC40, LRRC8B, LRRC8D, LSM1, LSM3, LSM6, LSM7, LTA4H, LTBP1, LYPLA1, LYRM2, MACF1, MAD2L1, MAEA, MAGOH, MAK16, MALT1, MAN1A2, MANF, MAP3K5, MAP3K8, MAP4K3,
MAP7, MAPT, MARK3, MATCAP2, MBD2, MBD4, MBD5, MBIP, MBNL2, MBP, MBTPS2, MCL1, MCM10, MCM2, MCM6, MCM9, MCTP1, MDC1, MDH1, ME1, MECOM, MED13, MED17, MED21, MED7,
MELK, MEST, MET, METAP2, METTL3, METTL5, MICAL2, MIS18A, MLF1, MLH3, MMD, MME, MOB4, MOCS2, MORC2, MORC3, MOSPD2, MPC2, MPHOSPH10, MPHOSPH9, MRE11, MRM2, MRPL12, MRPL13, MRPL15,
MRPL16, MRPL17, MRPL18, MRPL19, MRPL3, MRPL9, MRPS22, MRPS30, MRPS35, MRPS6, MRS2, MRTO4, MSH2, MSH3, MSH6, MSMB, MSMO1, MTCP1, MTDH, MTERF3, MTF2, MTFR1, MTHFD1, MTHFD2, MTIF2,
MTM1, MTMR1, MTUS1, MYB, MYBL1, MYCBP, MYH7B, MYNN, MYT1, NAA11, NAE1, NAP1L1, NAPG, NARF, NARS1, NASP, NCAM2, NCAPD3, NCAPH, NCBP2, NCBP2L, NCK1, NCKAP1, NDUFA6, NDUFA8,
NDUFAB1, NDUFAF4, NDUFAF7, NDUFS5, NDUFV2, NEK2, NEK3, NEK4, NELFA, NET1, NETO2, NFIB, NFX1, NFYB, NGLY1, NHERF1, NHP2, NIF3L1, NIPSNAP2, NIT2, NME1-NME2, NME2, NME2P1, NMU, NOC3L,
NOL11, NOL7, NOL8, NOL9, NOLC1, NOP10, NOP14, NOP16, NOP56, NOTCH2, NPAT, NPEPPS, NPM1, NPY1R, NR2C1, NR4A2, NR5A2, NRCAM, NRDC, NREP, NRIP1, NSD1, NSD2, NT5E, NTAN1,
NTAQ1, NUBPL, NUCKS1, NUDT6, NUP107, NUP210, NUP37, NUP43, NUP93, OAZ1, ODC1, ORC2, ORC3, ORC4, ORC6, OSBPL11, OSBPL8, OSBPL9, OSGEPL1, OTUD4, P2RX4, P3H4, PABPC4, PAICS, PAK1IP1,
PALLD, PAPOLA, PAPOLB, PARD6B, PAWR, PAXBP1, PBK, PBX1, PCCB, PCDH11X, PCDH11Y, PCM1, PCMT1, PCNP, PCP4, PDCD10, PDCD11, PDCD2, PDCD4, PDCL, PDCL3, PDE6D, PDGFRL, PDHX, PDS5A,
PDSS1, PDZK1, PDZK1P1, PES1, PEX1, PEX3, PFDN4, PFKP, PFN2, PGM1, PGR, PGS1, PHACTR2, PHF10, PHF20, PHTF2, PIGF, PIK3C2A, PIK3C2B, PIK3C3, PIK3R4, PISD, PITRM1, PKN2, PKNOX1,
PKP4, PLAGL1, PLCH1, PLEKHB2, PLGRKT, PLK1, PLK4, PLOD2, PLPP3, PMAIP1, PMPCB, PNMA1, PNN, POLD2, POLE2, POLG2, POLI, POLQ, POLR1G, POLR2E, POLR2J, POLR2J2, POLR2J3, POLR2L, POLR3E,
POLR3G, POP1, PPA2, PPAT, PPIA, PPID, PPIG, PPM1B, PPM1D, PPOX, PPP1CC, PPP2R2A, PPP2R3C, PPP3CC, PPP3R1, PPP4R1, PPP4R3B, PPWD1, PRCP, PRDM4, PRDX6, PRELID3A, PRICKLE4, PRIM1, PRKCD,
PRKCI, PRKD3, PROS1, PRP4K, PRPF31, PRPF38B, PRPF40A, PRPS2, PRRC2C, PSMA1, PSMA2, PSMA5, PSMA6, PSMA7, PSMB1, PSMB7, PSMC1, PSMC3IP, PSMD1, PSMD4, PSMG1, PSPH, PSTPIP2, PTGER3, PTP4A2,
PTPN2, PTPN22, PTRH2, PUM3, PUS1, PWP1, PXDN, QKI, QTRT2, R3HDM1, RAB27A, RAB31, RAB38, RAB40A, RAB40AL, RAB40B, RAB5A, RAB5IF, RABEPK, RABGGTB, RAD21, RAD51AP1, RAD54B, RAE1, RAF1,
RAI14, RALA, RALBP1, RALGAPA1, RAN, RANBP1, RANBP2, RANBP6, RAP1A, RAP2B, RAPGEFL1, RASGRP1, RB1CC1, RBBP6, RBM26, RBM3, RBM39, RBPJ, RCN2, RDH11, RECQL, REEP5, REL, REPIN1, RET,
RFC1, RFC4, RFC5, RHEB, RHOBTB3, RINT1, RIOX1, RIOX2, RIPK2, RLIM, RLN1, RLN2, RMC1, RMDN1, RMI1, RMND1, RNF13, RNF34, RNF38, RNF4, RO60, ROCK1, RPF1, RPL12, RPL14,
RPL15, RPL17, RPL22, RPL23, RPL27A, RPL31, RPL32, RPL39L, RPL5, RPL7, RPLP2, RPP30, RPP40, RPRD1A, RPS11, RPS12, RPS15, RPS15A, RPS2, RPS20, RPS27A, RPS4X, RPS7, RRAS2, RRM1,
RRP15, RRP1B, RRS1, RSBN1, RSL1D1, RSU1, RTCA, RTCB, RUVBL1, RUVBL2, RWDD3, S100PBP, SACM1L, SAP30, SART3, SBNO1, SCAF8, SCG2, SCNM1, SCRIB, SCT, SDC2, SEC23A, SEC24B, SEC61B,
SEC62, SEMA3B, SERBP1, SERP1, SET, SETMAR, SETSIP, SF3A3, SF3B1, SGCB, SGK3, SH3BP5, SH3GL3, SH3GLB1, SHCBP1, SIAH1, SIAH2, SINHCAF, SIPA1L1, SKIL, SKP2, SLBP, SLC16A1, SLC20A1, SLC25A15,
SLC25A16, SLC25A24, SLC25A32, SLC25A51, SLC25A52, SLC26A2, SLC26A4, SLC2A1, SLC30A9, SLC35A3, SLC35D1, SLC35E1, SLC35E3, SLC35F2, SLC37A4, SLC39A14, SLC4A7, SLC71A2, SLC7A5, SLK, SMAD2, SMAD7, SMARCA5, SMARCE1, SMC4,
SMC5, SMC6, SMN1, SMN2, SMU1, SMURF2, SNRNP200, SNRPD1, SNRPD3, SNRPE, SNX10, SNX24, SNX27, SNX4, SOCS2, SOCS6, SOD2, SON, SORD, SP3, SPAG5, SPAST, SPATA7, SPC25, SRGAP2,
SRP72, SRR, SRSF1, SRSF11, SRSF3, SRSF7, SS18, SS18L2, SSB, SSX2IP, ST8SIA3, STAM, STAMBP, STARD13, STARD7, STIL, STK4, STOML2, STRAP, STRN3, STUB1, STX16, STX4, STXBP3, SUMO1,
SUMO2, SUPT7L, SUSD4, SUZ12, SYNE2, SYNJ2, SYT17, TAB2, TACC1, TACC3, TAF1B, TAF1D, TAF2, TAF9, TANK, TARS1, TASOR, TASOR2, TATDN2, TBC1D1, TBC1D16, TBC1D31, TBC1D5, TBL1X, TBL1Y,
TBP, TCF3, TCFL5, TCP1, TDG, TDRD3, TEFM, TENT4A, TEX10, TFAM, TFB1M, TFDP1, TFDP3, TFF1, TFRC, TGIF2, TGOLN2, TGS1, TIA1, TIAM1, TIMM17A, TIMM9, TLK2, TMA7, TMA7B,
TMED5, TMEM126B, TMEM184C, TMEM43, TMF1, TMOD2, TMPO, TMPRSS3, TMX1, TNPO1, TOP2A, TOP2B, TOPBP1, TPD52, TPD52L1, TPGS2, TPP2, TPRKB, TRA2B, TRAK2, TRAM1, TRAP1, TRDMT1, TRIP11, TRIP13,
TRRAP, TSC22D2, TSEN2, TSEN34, TSKU, TSLIG3A, TSPAN4, TST, TTC1, TTC39A, TTF2, TTI2, TTK, TUBA1A, TUBB, TUBB6, TUBD1, TUBG1, TUFM, TWF1, TWSG1, TXN, TXNL4A, TYW2, U2SURP,
UBA2, UBA5, UBAP1, UBAP2, UBAP2L, UBE2D1, UBE2E1, UBE2K, UBE2L3, UBE2L5, UBE2V2, UBE3A, UBE3B, UBL3, UBP1, UBR5, UCHL5, UCK2, UEVLD, UGP2, UGT2B10, UGT2B11, UGT2B15, UGT2B17, UGT2B28,
UGT2B4, UGT2B7, ULK2, UMPS, UNC13B, UPF3A, UQCC1, UQCRC2, URB2, USO1, USP1, USP13, USP32, USP39, USP46, USP6, USP9X, UST, UTP11, UTP18, UTP20, UTP25, UTP3, UTP6, VAPA,
VCP, VDAC3, VPS13A, VPS35, VPS45, VPS4B, VRK1, VRK2, VTN, WASF1, WASHC4, WBP4, WDR12, WDR3, WDR43, WNK1, WRN, WTAP, WWTR1, XPO7, XRCC4, YBX3, YEATS4, YTHDC1, YTHDF3,
YWHAQ, YY1, ZBTB10, ZBTB11, ZBTB5, ZC3H13, ZC3H15, ZCCHC2, ZFAND1, ZFP64, ZFR, ZKSCAN1, ZMYM1, ZMYM4, ZNF142, ZNF146, ZNF236, ZNF239, ZNF267, ZNF354A, ZNF551, ZNF836, ZNF841, ZNF880, ZZZ3

Study: PMC2263127
